Organism: Macaca mulatta
Source: Gene Ontology annotations
Aspect: biological process
Evidence codes: IEA electronic annotation

Genes annotated directly (2):
- GAK (cyclin G associated kinase): involved in, IEA
- DNAJC6 (DnaJ heat shock protein family (Hsp40) member C6): involved in, IEA

Further genes annotated to more specific terms (1):
- HIP1R (huntingtin interacting protein 1 related)

GO term: regulation of clathrin coat assembly
Any process that modulates the frequency, rate or extent of clathrin coat assembly.
Identifier: GO:1905443
Synonyms: regulation of clathrin cage assembly
Parent terms: is a regulation of protein-containing complex assembly
Regulates: regulates clathrin coat assembly
Child terms with annotated genes: positive regulation of clathrin coat assembly (1)
